GO term: negative regulation of bile acid biosynthetic process
Species: Macaca mulatta
Database: Gene Ontology annotations
Description: Any process that stops, prevents, or reduces the frequency, rate or extent of the chemical reactions and pathways resulting in the formation of bile acids.
Identifier: GO:0070858
Synonyms: down regulation of bile acid biosynthetic process; down-regulation of bile acid biosynthetic process; downregulation of bile acid biosynthetic process; negative regulation of bile acid anabolism; negative regulation of bile acid biosynthesis; negative regulation of bile acid formation
Parent terms: is a negative regulation of steroid biosynthetic process; is a negative regulation of small molecule metabolic process; is a regulation of bile acid biosynthetic process
Regulates: negatively regulates bile acid biosynthetic process
Aspect: biological process
Evidence codes: IEA electronic annotation

Genes annotated directly (2):
- FGF19 (fibroblast growth factor 19): involved in, IEA
- PROX1 (prospero homeobox 1): involved in, IEA
